regulation of extracellular matrix disassembly
Homo sapiens, Gene Ontology annotations

Any process that modulates the rate, frequency or extent of extracellular matrix disassembly. Extracellular matrix disassembly is a process that results in the breakdown of the extracellular matrix.

Identifier: GO:0010715
Synonyms: regulation of extracellular matrix breakdown; regulation of extracellular matrix degradation
Parent terms: is a regulation of extracellular matrix organization
Regulates: regulates extracellular matrix disassembly
Child terms with annotated genes: negative regulation of extracellular matrix disassembly (12); positive regulation of extracellular matrix disassembly (14)
Aspect: biological process
Evidence codes: IEA electronic annotation; IMP mutant phenotype; ISS sequence or structural similarity; TAS traceable author statement

Genes annotated directly (5):
- DDR1 (discoidin domain receptor tyrosine kinase 1): involved in, IMP PMID:12065315; IEA
- DDR2 (discoidin domain receptor tyrosine kinase 2): involved in, TAS PMID:16626936; IEA
- FGFR4 (fibroblast growth factor receptor 4): involved in, IMP PMID:20876804
- LRP1 (LDL receptor related protein 1): involved in, TAS PMID:14645246
- MIR195 (microRNA 195): involved in, ISS PMID:25201911

Further genes annotated to more specific terms (25):
- CARMIL2 (capping protein regulator and myosin 1 linker 2)
- CLASP1 (cytoplasmic linker associated protein 1)
- CLASP2 (cytoplasmic linker associated protein 2)
- CST3 (cystatin C)
- DPP4 (dipeptidyl peptidase 4)
- FAP (fibroblast activation protein alpha)
- FSCN1 (fascin actin-bundling protein 1)
- GDPD2 (glycerophosphodiester phosphodiesterase domain containing 2)
- HPSE (heparanase)
- IL6 (interleukin 6)
- MELTF (melanotransferrin)
- MIR205 (microRNA 205)
- MIR24-1 (microRNA 24-1)
- MIR29B1 (microRNA 29b-1)
- MIR29C (microRNA 29c)
- MIR92A1 (microRNA 92a-1)
- MIR98 (microRNA 98)
- PDPN (podoplanin)
- PLAU (plasminogen activator, urokinase)
- PLAUR (plasminogen activator, urokinase receptor)
- RECK (reversion inducing cysteine rich protein with kazal motifs)
- STAT3 (signal transducer and activator of transcription 3)
- TGFB1 (transforming growth factor beta 1)
- TGFB2 (transforming growth factor beta 2)
- TIMP3 (TIMP metallopeptidase inhibitor 3)
